GO term: establishment of blood-brain barrier
Species: Gallus gallus
Database: Gene Ontology annotations
Description: Establishment of the barrier between the blood and the brain. The cells in the brain are packed tightly together preventing the passage of most molecules from the blood into the brain. Only lipid soluble molecules or those that are actively transported can pass through the blood-brain barrier.
Identifier: GO:0060856
Synonyms: establishment of BBB; establishment of blood/brain barrier
Parent terms: is a cell development; part of central nervous system development
Aspect: biological process
Evidence codes: IEA electronic annotation

Genes annotated directly (1):
- MFSD2A (major facilitator superfamily domain containing 2A): involved in, IEA
